Organism: Nakaseomyces glabratus CBS 138
Source: Gene Ontology annotations
Aspect: molecular function
Evidence codes: IEA electronic annotation

Genes annotated directly: enables, IEA (5):
- CAGL0I03850g
- CAGL0J10516g
- CAGL0L09042g
- SNF2 (SWI/SNF catalytic subunit SNF2)
- STH1 (RSC chromatin remodeling complex ATPase subunit STH1)

GO term: histone binding
Binding to a histone, any of a group of water-soluble proteins found in association with the DNA of eukaryotic or archaeal chromosomes. They are involved in the condensation and coiling of chromosomes during cell division and have also been implicated in gene regulation and DNA replication. They may be chemically modified (methylated, acetlyated and others) to regulate gene transcription.
Identifier: GO:0042393
Parent terms: is a protein binding
